# increased cardiac output

Organism: Rattus norvegicus
Source: Rat Genome Database, Mammalian Phenotype annotations

greater than normal blood volume pumped by each ventricle per minute

Genes whose perturbation gives this phenotype (1):
- Plekha7 (pleckstrin homology domain containing A7): PMID:25136115

Identifier: MP:0003394
Parent terms: is a abnormal cardiac output
